Organism: Homo sapiens
Source: Enrichr library BioPlex 2017
Set type: proteins that physically interact with the named protein or belong to its complex
Resource: http://bioplex.hms.harvard.edu/

Genes (13):
- WBP1 (WW domain binding protein 1)
- ENTREP3 (endosomal transmembrane epsin interactor 3)
- ENTREP1 (endosomal transmembrane epsin interactor 1)
- TMEM92 (transmembrane protein 92)
- ARRDC3 (arrestin domain containing 3)
- SERPINA5 (serpin family A member 5)
- DVL2 (dishevelled segment polarity protein 2)
- TMEM171 (transmembrane protein 171)
- GORASP1 (golgi reassembly stacking protein 1)
- NME2 (NME/NM23 nucleoside diphosphate kinase 2)
- FKBP15 (FKBP prolyl isomerase family member 15)
- LYZ (lysozyme)
- ZBTB33 (zinc finger and BTB domain containing 33)

Gene list: WWOX
